# ZNF267 (zinc finger protein 267)

Organism: Homo sapiens
Source: ChEA3 tissue library, urinary
Content: genes co-expressed with the factor in samples of this tissue

Co-expressed genes (300):
RPL23AP1 RP11-274B21.13 BMS1P4 RSU1P3 PIK3R6 OR5BK1P TAS2R12P RRN3P2 ULK4P2 ADAM20P1 CSNK1G1 MISFA PARGP1 MRPL35P3 CCDC150P1 RPL23AP53 RPL13P6 RP11-55J15.2 PKD1L3 TRGV1 RP11-295P9.13 ANTXRLP1 TRGV2 SPTLC1P1 KLRA1P
AC092835.2 RP11-113D6.10 RP11-885B4.2 RP11-697N18.3 ZBTB32 OR52H2P CTC-295J13.3 PFN1P6 NKAPP1 RP11-402G3.5 PFN1P4 PPP1R2 RP11-382B18.5 PPP1R2P1 CTD-2313N18.7 RP11-402G3.3 LGALS9DP HEATR4 PARP4P3 RP11-98L12.2 RPL23AP34 H3P4 LINC00674 RP11-508N22.9 FAM238A
PFN1P3 BMS1P7 SIGLEC22P GPR79P BMS1P21 TSLP RP11-303G3.6 ENPP7P1 BMS1P2 RP11-236F9.2 TSTD3P DEFB109D CCDC192 BLID AP002884.2 GLUD1P3 DEFB109B RP11-77K12.5 RP4-614O4.11 LA16C-306E5.2 AC016582.2 TRBV27 HCG27 MIPEPP3 RP11-505K9.4
SRP54-AS1 RP11-403I13.9 YTHDF3 AC005779.2 CEP164P1 PFN1P8 MT1A ZNF705A ZNF705EP IDSP1 CTD-2285G11.1 RP11-15B24.5 FAM187B2P STRIP1 AC243587.1 HMGN2P5 RP11-407P15.1 TRDC RP5-937E21.8 TEX12 RP11-506K19.1 XX-FW81066F1.2 RP11-403P17.5 FAM91A1 GOLGA8M
RP11-474N8.9 SMURF2P1 RP3-370M22.8 PHF24 MRPS31P4 RP11-369J21.13 RP11-495P10.10 AC130709.1 RFPL1 RP11-353N4.5 RP11-404P21.9 AC131097.4 ADAM21 HMGN2P35 PGBD4P3 CCL27 RP11-1223D19.2 RP11-472I20.5 CC2D2B ZNF550 RP11-23J9.7 CASP8AP2 RP11-343C2.9 AC018804.6 C3orf86P
RP11-96L14.7 RP11-340E6.1 RCL1 HSFY2 HCG22 FAM91A3P AC055876.1 INHCAP RP13-33H18.1 SUGT1P3 TDH RP11-193F5.4 PTCHD3P1 RP11-848G14.2 GJA9 EEF1DP7 MYOT RNASE2 CH17-13I23.3 RPSAP41 CTXN2 RP11-84A14.6 OR2C3 SUGT1P1 RP11-586K12.13
AC023908.1 ZNRF2P2 HMGN2P28 CR848007.2 IFITM4P GLUD1P2 RPL23AP11 ALG10 UBE2Q2P16 WASHC2FP RP11-458D21.5 RP3-465N24.5 AC007272.3 TEX21P RP11-157L3.6 RP11-727A23.8 CTD-2207L17.1 RP11-123K3.4 ULK4P1 RNASE3 TRGV3 RPS10P2 DEFB109A REP15 RP4-777O23.3
SYNJ2BP-COX16 AP003419.11 RPS21P4 RP11-266K4.1 UBE2L2 RP11-301M17.1 RP1-302G2.5 RPL23AP64 IGKJ2 RP11-1221G12.2 ARSLP1 TBC1D26 SIGLEC14 HLA-J NFATC3 RP5-1173I20.1 TPTE2P3 DCP1A RP11-12A20.11 SPDYE18 RP11-81A22.5 RP11-903H12.5 RP11-403F21.4 ANOS2P MBL1P
AGAP10P RP11-27I1.4 RP1-37E16.12 RP11-145E5.5 RPL23AP51 OR52V1P PRSS51 RNASE4 SLC30A5 FAM86HP OR2A1 ZFP90 GPR55 OR7E12P FAM86FP RP11-73B2.6 RP11-119D9.4 MICE RP11-403I13.4 RP11-756A22.7 SVIL2P AC090958.5 OR5AH1P TRGV5 RP11-15H20.8
RP11-1277A3.2 TIRAP XXBAC-BPG181B23.6 RP11-58C22.1 UHRF2P1 RP11-529I21.2 UBXN8 CYP2G1P NKX6-2 WASHC2EP AC004381.8 RP11-231C14.6 GCSHP3 RP11-434D12.1 TANGO6 MBL3P RP11-605P22.1 RP11-23J9.6 GHRL TPTE2P6 TSSK1B RP11-244K5.6 SIGLEC16 PGA5 RP11-763B22.3
NR2E3 RP11-453E17.3 ZNF512 C1QTNF9B IGHE AC007875.2 POM121L9P BP-2189O9.2 PRR13P2 IFNWP19 RP11-15B24.3 RP11-672F9.1 NINJ2 LMO7DN AC213203.1 RP11-100G15.10 RP11-795F19.5 SEC22B AC027682.1 ST7 OR7E13P RPS3AP34 ZNF718 AC093724.2 BTG1P1
AC144568.4 ANG GS1-259H13.13 RP11-69H7.2 RPS4XP16 ZNF57 AF011889.5 SLC16A6 CTD-2666L21.1 ATE1OSP CD101 NUP210P3 RIOX1 BTNL10P RP11-419C5.2 RP11-146B14.1 FBXL13 FAM90A2P TRGV4 RP11-727A23.1 ABCB4 GLUD1P6 SMG1P6 PARG GBGT1
